Organism: Homo sapiens
Source: Harmonizome dataset GO Biological Process Annotations 2025
Set type: biological process
Association: gene-biological process associations from curated gene annotations
Measurement: association by literature curation

Genes (1):
BDH2

Gene list: siderophore metabolic process
The chemical reactions and pathways involving siderophores, low molecular weight Fe(III)-chelating substances made by aerobic or facultatively anaerobic bacteria, especially when growing under iron deficient conditions. The complexes of Fe(3+)-siderophores have very high stability constants and are taken up by specific transport systems by microorganisms; the subsequent release of iron requires enzymatic action. (Gene Ontology, GO_0009237)
Link: http://amigo.geneontology.org/amigo/term/GO:0009237
